microRNA set: platelet-derived growth factor alpha-receptor activity (GO:0005018)
Species: Rattus norvegicus
Database: miEAA, GO Annotations indirect mature

microRNAs (1):
rno-miR-34a-3p
